regulation of uterine smooth muscle contraction
Mus musculus, Gene Ontology annotations

Any process that modulates the frequency, rate or extent of uterine smooth muscle contraction.

Identifier: GO:0070472
Synonyms: regulation of myometrial contraction; regulation of myometrial smooth muscle contraction; regulation of myometrium contraction
Parent terms: is a regulation of smooth muscle contraction
Regulates: regulates uterine smooth muscle contraction
Child terms with annotated genes: negative regulation of uterine smooth muscle contraction (2); positive regulation of uterine smooth muscle contraction (9)
Aspect: biological process
Evidence codes: IBA biological aspect of ancestor; IDA direct assay; IEA electronic annotation; IMP mutant phenotype

Genes annotated directly (4):
- Tacr3 (tachykinin receptor 3): involved in, IEA
- Setd3 (SET domain containing 3): involved in, IMP PMID:30626964; IBA
- Tacr2 (tachykinin receptor 2): involved in, IDA PMID:15647454; IEA
- Tacr1 (tachykinin receptor 1): involved in, IDA PMID:15647454; IEA

Further genes annotated to more specific terms (8):
- Abat (4-aminobutyrate aminotransferase)
- Oxtr (oxytocin receptor)
- Oxt (oxytocin)
- Adra2b (adrenergic receptor, alpha 2b)
- Lck (lck proto-oncogene, Src family tyrosine kinase)
- Adra2c (adrenergic receptor, alpha 2c)
- Adra2a (adrenergic receptor, alpha 2a)
- Gper1 (G protein-coupled estrogen receptor 1)
